# transferase activity, transferring sulfur-containing groups

Organism: Homo sapiens
Source: Harmonizome dataset GO Molecular Function Annotations 2015
Set type: molecular function

Catalysis of the transfer of a sulfur-containing group from one compound (donor) to another (acceptor). (Gene Ontology, GO_0016782)

Genes (61):
HS6ST2 CDKAL1 OXCT1 NDST2 CHST7 SULT2A1 CHST11 SULT1C2 GAL3ST2 SULT1A1 HS6ST1 CHST8 GAL3ST4 TST NDST3 HS6ST3 CHST10 HS3ST3A1 LIAS SULT1E1 TPST1 CHST13 MOCS2 SULT2B1 MPST
HS3ST1 OXCT2 GAL3ST1 CHST6 CHST9 CHST2 TPST2 WSCD1 URM1 CHST14 NDST1 HS3ST4 UST TRMU CHST12 HS2ST1 CHST1 CHST15 CHST4 GAL3ST3 DSEL SULT1A2 HS3ST5 SUGCT SULT1C4
NFS1 SULT4A1 HS3ST3B1 SULT6B1 CHST3 CHST5 HS3ST2 SULT1B1 MOCS3 NDST4 SULT1C3

Link: http://amigo.geneontology.org/amigo/term/GO:0016782
